Gene set: Hepatocellular carcinoma adult
Species: Homo sapiens
Database: Enrichr library Rare Diseases AutoRIF Gene Lists
Set type: genes associated with a disease
Resource: https://amp.pharm.mssm.edu/geneshot/

Genes (101):
CDKN2A, MTOR, ANG, PDCD1, TTR, GPI, PNPLA3, TGFB1, CRP, CCND1, EZH2, DCD, KIT, AFP, KY, TLE5, PTGS2, IL6, ALB, STAT3, CDK4, C2, CDH1, PCNA, TNF,
PROM1, FAS, VEGFA, BCL2, MDM2, BCR, GAN, KRAS, NODAL, CD44, AHR, F3, CEACAM5, CD4, SNAI1, CHIA, CDKN1A, CCK, ZEB1, CD163, SALL4, ERAS, MMP9, IDE, MKI67,
FOXP3, EGFR, DNAJB1, POLE, HCCS, TP53, REN, BIRC5, ABO, IL10, CD34, INHA, NOTCH1, TG, HIF1A, ITCH, MARCO, YAP1, VIP, PTEN, GPC3, TERT, GOLM1, CD68, BAD,
BID, HGF, MYC, SOX2, F2, EPCAM, NANOG, HP, SRC, OPTN, POR, DKK1, CD274, COIL, AKT1, EGF, PRKACA, RHO, HMGB1, MVD, CASP3, MMP2, BAX, CTNNB1, CRB3,
SMAD3
